Gene list: Adipose - Subcutaneous Male 70-79
Species: Homo sapiens
Database: Enrichr library GTEx Tissues V8 2023
Set type: genes expressed above or below average in a tissue or tissue sample
Resource: https://gtexportal.org/home/

Up-regulated or higher (100):
- TACR1 (tachykinin receptor 1)
- AFAP1L1 (actin filament associated protein 1 like 1)
- PEX19 (peroxisomal biogenesis factor 19)
- ADCY4 (adenylate cyclase 4)
- INHBB (inhibin subunit beta B)
- CIDEA (cell death inducing DFFA like effector a)
- CIDEC (cell death inducing DFFA like effector c)
- STEAP4 (STEAP4 metalloreductase)
- NXNL1 (nucleoredoxin like 1)
- ELMOD3 (ELMO domain containing 3)
- FZD4 (frizzled class receptor 4)
- C19orf12 (chromosome 19 open reading frame 12)
- ACVR1C (activin A receptor type 1C)
- HEBP2 (heme binding protein 2)
- PALMD (palmdelphin)
- ADM5 (adrenomedullin 5 (putative))
- ADRA2A (adrenoceptor alpha 2A)
- CPM (carboxypeptidase M)
- OPN1MW3 (opsin 1, medium wave sensitive 3)
- LVRN (laeverin)
- BMP6 (bone morphogenetic protein 6)
- SLC19A3 (solute carrier family 19 member 3)
- GALNT15 (polypeptide N-acetylgalactosaminyltransferase 15)
- TBC1D16 (TBC1 domain family member 16)
- FAM124B (family with sequence similarity 124 member B)
- GPD1 (glycerol-3-phosphate dehydrogenase 1)
- SMIM3 (small integral membrane protein 3)
- LIMA1 (LIM domain and actin binding 1)
- CD36 (CD36 molecule (CD36 blood group))
- MMRN2 (multimerin 2)
- PLIN1 (perilipin 1)
- G0S2 (G0/G1 switch 2)
- NMT2 (N-myristoyltransferase 2)
- GHR (growth hormone receptor)
- ABCD2 (ATP binding cassette subfamily D member 2)
- RAMP2 (receptor activity modifying protein 2)
- AGTR1 (angiotensin II receptor type 1)
- ITGB1BP1 (integrin subunit beta 1 binding protein 1)
- DOCK11 (dedicator of cytokinesis 11)
- ARHGEF15 (Rho guanine nucleotide exchange factor 15)
- NR1H3 (nuclear receptor subfamily 1 group H member 3)
- PLIN4 (perilipin 4)
- SEMA3G (semaphorin 3G)
- ACKR1 (atypical chemokine receptor 1 (Duffy blood group))
- PPARG (peroxisome proliferator activated receptor gamma)
- GFRAL (GDNF family receptor alpha like)
- CD248 (CD248 molecule)
- FGD5 (FYVE, RhoGEF and PH domain containing 5)
- VKORC1L1 (vitamin K epoxide reductase complex subunit 1L1)
- VEGFB (vascular endothelial growth factor B)
- COX14 (cytochrome c oxidase assembly factor COX14)
- PECAM1 (platelet and endothelial cell adhesion molecule 1)
- TIMP3 (TIMP metallopeptidase inhibitor 3)
- AIFM2 (AIF family member 2, ferroptosis suppressor)
- MOCS1 (molybdenum cofactor synthesis 1)
- KRTAP13-4 (keratin associated protein 13-4)
- SPRY1 (sprouty RTK signaling antagonist 1)
- TMEM132C (transmembrane protein 132C)
- PHLDB1 (pleckstrin homology like domain family B member 1)
- PTGES (prostaglandin E synthase)
- ACO1 (aconitase 1)
- ITIH5 (inter-alpha-trypsin inhibitor heavy chain 5)
- ADIPOQ (adiponectin, C1Q and collagen domain containing)
- ZNF366 (zinc finger protein 366)
- CFD (complement factor D)
- AGPAT2 (1-acylglycerol-3-phosphate O-acyltransferase 2)
- LRRC32 (leucine rich repeat containing 32)
- AQP7 (aquaporin 7)
- ZBED3 (zinc finger BED-type containing 3)
- PPP1R1A (protein phosphatase 1 regulatory inhibitor subunit 1A)
- APOL3 (apolipoprotein L3)
- FABP4 (fatty acid binding protein 4)
- EBF3 (EBF transcription factor 3)
- GPR146 (G protein-coupled receptor 146)
- ADH1B (alcohol dehydrogenase 1B (class I), beta polypeptide)
- LIPE (lipase E, hormone sensitive type)
- APOL6 (apolipoprotein L6)
- RDH5 (retinol dehydrogenase 5)
- KCTD12 (potassium channel tetramerization domain containing 12)
- PNPLA2 (patatin like domain 2, triacylglycerol lipase)
- LRRN4CL (LRRN4 C-terminal like)
- FAM89A (family with sequence similarity 89 member A)
- ANGPTL2 (angiopoietin like 2)
- ANGPT4 (angiopoietin 4)
- SYNE3 (spectrin repeat containing nuclear envelope family member 3)
- LHX6 (LIM homeobox 6)
- ANGPTL4 (angiopoietin like 4)
- CYGB (cytoglobin)
- VWF (von Willebrand factor)
- LPL (lipoprotein lipase)
- ADGRL4 (adhesion G protein-coupled receptor L4)
- ALG9 (ALG9 alpha-1,2-mannosyltransferase)
- CLDN5 (claudin 5)
- ADAMTS5 (ADAM metallopeptidase with thrombospondin type 1 motif 5)
- SRPX2 (sushi repeat containing protein X-linked 2)
- RBM3 (RNA binding motif protein 3)
- EBF1 (EBF transcription factor 1)
- STAT5A (signal transducer and activator of transcription 5A)
- RNF125 (ring finger protein 125)
- ABHD15 (abhydrolase domain containing 15)
